quinol-cytochrome-c reductase activity
Rattus norvegicus, Gene Ontology annotations

Enables the transfer of a solute or solutes from one side of a membrane to the other according to the reaction: a quinol + 2 Fe(III)-cytochrome c = a quinone + 2 Fe(II)-cytochrome c + 2 H+(out).

Identifier: GO:0008121
Parent terms: is a electron transfer activity; is a proton transmembrane transporter activity; is a oxidoreduction-driven active transmembrane transporter activity; is a oxidoreductase activity, acting on diphenols and related substances as donors; is a active monoatomic ion transmembrane transporter activity
Aspect: molecular function
Evidence codes: IBA biological aspect of ancestor; IEA electronic annotation; ISO sequence orthology; ISS sequence or structural similarity; TAS traceable author statement

Genes annotated directly (5):
- Cyb5b (cytochrome b5 type B): enables, TAS PMID:7649306
- Cyc1 (cytochrome c-1): enables, IBA
- mt-Cytb (cytochrome b, mitochondrial): contributes to, IBA | enables, IEA; ISO
- Uqcrfs1 (ubiquinol-cytochrome c reductase, Rieske iron-sulfur polypeptide 1): enables, TAS PMID:2538119; IEA; ISS
- Uqcrh (ubiquinol-cytochrome c reductase hinge protein): enables, ISS; ISO
